Organism: Sus scrofa
Source: Gene Ontology annotations
Aspect: molecular function
Evidence codes: IBA biological aspect of ancestor; IEA electronic annotation; ISS sequence or structural similarity

Genes annotated directly (2):
- HCRTR1: enables, IEA; ISS
- HCRTR2: enables, IEA; ISS; IBA

GO term: orexin receptor activity
Combining with orexin to initiate a change in cell activity.
Identifier: GO:0016499
Parent terms: is a G protein-coupled peptide receptor activity
